Organism: Caenorhabditis elegans
Source: WormBase anatomy annotations
Further genes annotated only to more specific terms: 352

Genes expressed here: enriched, WBPaper00055565 (1592):
vps-25, mef-2, T28B11.8, syd-2, istr-1, cope-1, F46B3.7, scd-2, C06A6.7, Y67A10A.7, glh-1, nssp-64, R148.3, ppm-1.H, F45F2.10, dmsr-7, T12A7.2, myrf-1, K09H11.6, aaim-1, unc-76, C02F4.12, dgn-1, inso-1, W02B8.1,
C33A11.2, csk-1, Y106G6G.4, F07H5.7, R160.8, ncs-6, ccch-3, frm-10, dhs-17, Y43D4A.5, bli-1, unc-44, gyg-1, serr-1, pmp-3, spsp-1, gpr-158, Y38E10A.22, linc-146, cdk-14, CC8.2, C35D10.3, C07G3.10, sue-1, spe-36,
ppk-1, R11A5.3, unc-31, rgs-4, hda-4, tpk-1, nprt-1, Y62E10A.20, fbxa-152, dgk-4, ndrr-2, F58F9.1, pqn-20, ule-5, col-2, spe-5, nca-2, ZK287.1, unc-104, agef-1, cdh-8, anr-6, F25G6.1, C25F6.6, ilcr-2,
rilp-1, snap-1, vps-50, tram-1, Y37A1B.335, H05L03.7, Y44A6C.1, nkb-3, flwr-1, rtcb-1, ctc-1, olrn-1, pqn-41, dhhc-8, linc-147, ugt-57, R09E10.6, eat-6, H05L14.2, Y43F4A.1, mek-2, mec-12, abts-3, Y71A12B.13, dpy-21,
T24C4.2, ints-4, F55C7.2, K02D3.1, F35C8.8, efr-3, clec-93, sec-12, R09E10.1, T21B10.11, frpr-12, rcan-1, sahd-1, F40H3.6, R07G3.8, smu-1, rga-6, elli-1, cutl-23, rfs-1, F18E9.1, arrd-17, ccf-1, C01A2.1, T08D2.3,
mop-25.3, C55B7.3, nssp-89, unc-26, F56F10.2, nspd-1, F21C10.10, R10E11.6, T04D3.5, dyci-1, set-11, cyn-16, acr-12, hda-11, T28B11.1, Y54G2A.21, vps-4, F22B3.10, copb-1, spe-46, mel-46, col-110, rbc-2, ubc-13, Y73C8B.1,
intk-1, haf-2, pde-4, K09E9.1, jkk-1, Y71G12B.13, fbxa-171, fbxa-93, Y37F4.5, col-40, ssp-16, aex-6, fdgt-1, tofu-1, F11C1.16, ntfc-1, hal-2, enpl-1, cpg-3, rbm-39, eat-16, try-6, lin-66, srz-33, cal-4,
osta-2, sid-3, F10G7.9, calu-2, ZK973.8, pdi-2, egc-2, ZK1248.17, Y71H2AM.11, dnbp-1, kin-1, T05D4.2, set-17, lgc-42, zipt-15, spch-3, W02D9.6, miz-1, C34E7.3, nfki-1, C54E10.1, glr-5, F34H10.1, K05C4.10, srh-300,
cdka-1, nspd-5, seip-1, ced-8, tlf-1, F58B4.11, slc-17.4, tbc-8, let-607, best-26, H35N09.1, tcc-1, spat-2, F57B9.8, F58D12.3, rnr-2, sec-31, ceh-58, ins-28, dnj-13, F54F7.2, Y71G12B.3, F53F4.12, arf-1, F19C6.3,
D1014.2, tent-5, msp-51, marc-5, emb-4, pll-1, apt-9, acly-1, T02E9.13, rab-3, str-30, tpi-1, C49A1.10, C02F4.10, xbp-1, apb-3, Y49E10.29, unc-77, nhr-2, F34D10.4, F28C10.3, cdc-48.1, dli-1, unc-53, R10E9.2,
ZK1320.5, ric-19, Y47A7.2, nfyc-1, mtm-6, ZK1098.2, ZK652.8, qui-1, fipp-1, C53C11.5, Y38C1AA.1, K01G5.10, F53B6.13, ptc-1, taap-1, F44A2.7, nhr-71, C34H3.6, hpo-32, acc-1, pdi-6, cab-1, grl-14, copd-1, pamn-1,
F54C9.14, tfg-1, F02A9.1, nsf-1, tmem-132, Y52B11A.4, F09B9.5, W03C9.1, nrsn-1, trk-1, ZK470.1, ttbk-7, die-1, kap-1, nxf-1, T05B9.2, srh-246, Y54E2A.5, sox-2, ZK858.8, F54D5.9, Y71G10AR.4, F07H5.4, uev-3, pptr-1,
fbxa-153, str-208, linc-126, try-13, F53C11.4, imp-2, slc-30A5, C48D1.7, rskd-1, fbxa-23, F52A8.3, vet-2, tbc-20, F26D11.13, anr-38, F32E10.9, lnkn-1, pigq-1, hpo-35, Y67H2A.2, phf-15, F09E10.6, T28D6.5, H11E01.3, nssp-80,
F42C5.9, fbxl-1, delm-1, T28F4.3, F55B11.2, ztf-1, Y69H2.17, B0348.10, F35D2.3, unc-11, snt-1, ZK546.4, F53C3.5, F01D4.3, C27H5.6, acdh-2, Y92H12A.5, cyp-29A1, max-1, ncx-1, pisy-1, T24B8.7, coa-1, T11F9.1, gar-1,
vpr-1, Y67D8C.9, stg-1, let-858, jmjd-1.2, K08D9.4, R04E5.9, pmk-1, M106.8, tba-1, unc-16, zzz-1, C26B9.6, aldo-1, T14G11.1, uggt-2, col-124, F49E11.2, T26E3.5, srxa-12, shk-1, nbet-1, srbc-82, tax-6, Y42H9AR.1,
C13F10.7, nfyb-1, F48E8.2, atgp-2, D2089.7, H14A12.3, W06H8.6, Y50E8A.12, unc-73, ntl-4, lin-10, gpi-1, rpt-4, F28B4.1, fust-1, ZC404.15, nlf-1, hlh-30, F13D12.10, ptr-5, F23B2.7, elks-1, lin-61, linc-141, bca-1,
M05D6.10, melo-1, btb-5, C03H5.6, ehbp-1, K09B11.4, Y105E8A.36, zhp-1, hda-3, F56D5.4, col-185, F07C6.6, F52G3.4, ndfl-4, tbc-14, lst-5, sec-24.1, F08C6.13, fbxb-72, M02B1.3, W06H8.12, npr-39, uba-2, jph-1, F53C3.1,
sgt-1, F45G2.8, col-164, F37A8.2, svop-1, F20D6.8, F19B2.10, F40F11.3, tbc-17, C45B11.8, Y43H11AL.1, C07C7.1, B0212.3, irk-1, lin-17, hpo-10, F10C2.11, irk-3, nmur-1, F53H2.3, C02F5.12, C44E12.4, linc-153, mbl-1, tos-1,
stc-1, F31D4.2, col-187, ccar-1, tbc-18, fbxa-222, W04C9.8, C08D8.7, lin-2, frpr-9, pam-1, hxk-1, cbs-2, frpr-3, F11C1.14, dagl-2, oga-1, W04C9.5, col-183, F55A11.4, M02E1.1, Y71A12B.18, fzr-1, T04C9.1, nhr-40,
F53C3.11, K02F2.11, pacs-1, egl-10, ntl-9, hid-1, Y38H6C.9, F26F4.6, rab-19, flh-2, npr-16, dsh-2, F53H1.4, F11C1.7, Y55F3BR.10, F53A2.11, C39B5.5, col-111, xbx-6, W08G11.3, try-16, sulp-1, goa-1, gsa-1, golg-4,
frm-8, znf-474, H06H21.11, Y34D9A.8, F54C9.7, ZK1086.2, akap-1, ldh-1, F23B2.8, sly-1, T07E3.3, C27F2.6, rimb-1, neto-1, unc-101, ZK353.10, srj-4, col-102, F19G12.2, catp-8, linc-31, F25G6.9, C08G5.7, B0207.6, ogt-1,
zipt-7.1, ZK673.11, strt-10, C25A6.1, acr-20, F21C10.3, mab-10, anr-20, T21B10.10, C33F10.12, F25H5.2, gpa-7, Y39G10AL.1, ztf-11, znf-236, vps-45, ND1, D1054.10, hrpr-1, sut-2, unc-80, acy-1, ubc-1, unc-6, col-72,
ZK813.4, W09D10.4, T27A1.2, C16C8.18, rab-33, ari-1.4, supr-1, F46B3.20, ash-2, D1007.8, rad-54.B, sumv-2, tkr-3, H40L08.1, T04C9.7, K11H12.1, zip-9, T27A10.5, aat-5, oaz-1, C06G3.4, F33G12.6, mbf-1, tub-2, ida-1,
cgef-1, M03C11.1, srbc-84, ctc-2, ZK973.11, hlh-2, T23C6.4, egl-2, F22F7.7, add-1, Y53F4B.45, hst-3.2, W02D9.7, rol-8, zfp-1, T02E9.15, sorb-1, M03F8.6, T19H5.7, lir-2, E02H4.2, svh-2, smk-1, ZK1025.3, bath-36,
gem-4, alg-1, F44E5.3, C50D2.2, F35A5.8, T10E9.5, trpp-12, cmtr-1, gcy-28, C35E7.11, T01H3.5, Y59C2A.3, C16A3.11, C44H4.8, F56A8.8, Y105E8A.21, oac-12, F28C1.3, Y61A9LA.3, ccep-97, vps-51, ZK816.1, ztf-3, ddo-3, Y71A12B.14,
set-6, spr-5, C15H9.4, his-35, rfgp-2, air-1, dolk-1, lsl-1, unc-33, Y116A8C.24, F35H12.6, rabn-5, ceh-12, unc-2, cbpl-1, ilcr-1, C36A4.10, perm-4, gnrr-6, ccm-2, cmk-1, hot-3, C27A7.5, Y17G7B.21, F22B3.5,
col-64, R01E6.5, C14B4.2, gei-17, F54B11.5, ZC15.4, unc-116, F47C12.8, Y52B11B.1, unc-51, lis-1, dcp-66, npr-23, bath-34, trp-2, vha-16, R12B2.3, sdz-10, C37C3.2, lact-4, egl-9, T04G9.7, C02F5.5, rho-1, C54G4.5,
unc-32, ZK484.7, nkb-1, Y37F4.7, sao-1, unc-36, Y50D7A.8, H32C10.1, linc-73, fubl-4, egl-8, F59B2.8, swsn-1, ZK643.5, nssp-44, ipgm-1, F22D6.9, dop-1, acer-1, sor-1, sto-4, Y71F9B.6, maf-1, F28C1.1, vps-60,
F13H6.5, lin-28, spe-47, fkb-6, Y51H4A.1, linc-25, rpm-1, linc-133, gyf-1, mvk-1, calf-1, dmsr-4, cebp-1, M01B12.4, cand-1, C24D10.5, npr-33, F14E5.2, Y47G6A.15, larp-5, spe-15, nspf-3, mtm-9, F43C1.7, apb-1,
ZC334.12, F53C3.7, R05D7.3, pes-4, nop-1, C17G1.14, F19C7.8, aptf-4, Y57G11C.22, ribo-1, vit-5, mrp-6, erd-2.1, T04D1.2, cnk-1, chc-1, dkf-2, Y37B11A.8, F25E5.16, Y54G2A.26, C48D5.9, cdk-5, akap-17A, H03E18.2, ebp-3,
adr-1, usp-50, srt-42, F32B5.1, egl-18, rpoa-49, Y116F11A.6, aly-2, F08C6.17, npr-15, H24K24.2, wdfy-3, mrpl-19, jac-1, col-87, prhg-1, nhx-5, R166.2, F49C12.2, rpms-1, R11G10.4, Y37D8A.19, Y51H4A.13, F54G2.4, B0207.7,
lron-3, mai-1, smg-4, ND6, ZK682.11, sam-10, C02B10.3, kpc-1, F52B10.3, hot-2, C14B1.3, vps-72, nono-1, spv-1, W08F4.11, K07H8.2, dct-10, C15H9.9, frpr-2, npr-36, H05C05.2, F56E3.15, jip-1, glb-6, acs-1,
nse-4, smvt-1, tkr-1, cids-1, fax-1, apd-3, tps-1, dlk-1, F16B12.7, F10E7.11, ZK637.4, sax-7, clip-1, mxl-3, hlb-1, BE0003N10.6, hxk-2, fbxl-3, F26F4.9, tdrd-3, sel-12, larp-1, sru-7, F26G1.1, ZK154.5,
K08E4.2, R11D1.1, magu-2, sol-2, cyn-4, W05H12.2, ddx-46, snu-23, T01G1.2, col-122, C25F9.13, C46C2.4, gid-7, K09F6.13, F23B2.9, ceh-5, H22K11.5, Y73B3A.9, usp-46, Y52B11A.3, C36A4.14, unc-7, unc-57, col-135, M05D6.1,
clec-103, jnk-1, srx-45, grld-1, T23F11.2, Y39G10AR.11, hmr-1, str-267, F31F4.17, Y51A2D.1, cfp-1, spc-1, C25H3.16, fsn-1, ZC8.6, lin-5, asd-1, F53F10.7, C49C8.3, nssp-1, sdz-20, mtpn-1, W05H7.1, Y41E3.460, arrd-15,
slc-17.2, srh-298, nssp-37, cutl-15, plp-2, E02D9.1, F29B9.12, M03C11.3, pkc-1, nhl-2, dpy-23, morc-1, mel-26, ptrn-1, R74.8, snt-4, famp-1, hlh-10, Y45G12B.2, ZK546.3, klc-1, Y119D3B.12, ubxn-4, hut-1, gtnt-30,
F28E10.1, K09E9.7, gpa-14, unc-9, aex-5, let-765, msd-4, srpa-72, shl-1, VY10G11R.1, R144.10, Y106G6G.2, ncap-1, kin-2, R144.11, C54G4.9, F09E5.10, etc-1, glr-6, magu-3, nep-11, D2023.10, ints-3, unc-70, sbds-1,
rsy-1, rgef-1, acs-19, ufm-1, simr-1, C56E6.7, asic-2, clh-5, ric-4, anoh-2, enu-3.2, F40A3.7, acs-4, B0302.2, gpb-2, Y20F4.8, M117.11, ubh-1, hrpa-2, cdf-1, daf-10, rde-12, icl-1, hmg-1.2, gsox-1,
cls-2, Y41C4A.7, copg-1, Y97E10AR.8, B0348.1, lin-24, nssp-70, ctbp-1, col-123, F35D2.2, ufbp-1, F19B10.13, cyy-1, perm-2, T28B11.2, egl-13, npr-8, ensa-1, gpc-2, chp-1, slc-17.1, cogc-2, egl-30, pcyt-1, unc-103,
F02E9.3, Y39A3B.1, R13D11.11, Y54G11A.1, K10C8.4, cua-1, nosr-1, Y48E1B.8, C11E4.8, dlgr-1, exp-2, clec-94, K07C11.7, eif-2Bepsilon, pxn-2, dop-4, F42C5.16, F38H4.5, ksr-2, Y57G11C.18, enu-3.1, tag-115, ndx-1, rhgf-1, mca-3,
T08B2.4, amph-1, unc-71, tag-180, F46F11.8, hst-1, K10C3.4, F09G8.5, Y111B2A.25, Y95B8A.4, C34F6.10, denn-4, linc-7, pro-1, pqn-65, dlc-6, F08F8.6, pghm-1, mgl-2, rde-10, C09H10.5, C32E8.9, csnk-1, K10G9.2, T27A8.5,
dop-3, Y62H9A.3, ZK1236.9, pes-23, spsb-2, otub-2, sol-1, unc-14, cey-1, abhd-3.1, unc-69, F07H5.13, klp-4, hpo-11, scpr-1, C53A5.9, rsr-1, W03F9.1, M04F3.4, unc-79, F33E2.4, itsn-1, paa-1, T23B5.4, C24A3.10,
patr-1, gpb-1, nac-3, C23G10.11, T28B4.10, tbc-3, C31H1.1, meic-1, C47G2.4, C17H12.10, Y57G11C.46, col-8, rund-1, wago-2, egl-19, glr-4, F49C12.3, F57B7.9, T22F3.11, madf-11, gld-4, nkcc-1, unc-54, fubl-2, B0302.4,
T13A10.2, pqn-87, Y55B1AR.2, hrpu-2, srw-78, apa-2, F38A1.8, str-154, lin-18, F55A4.4, ego-2, gly-7, T24B8.10, ergi-3, T14G10.8, lin-40, tmem-184, dnj-25, lim-9, twk-44, tag-89, psr-1, lgc-38, abts-1, atfs-1,
Y76B12C.3, C31H5.5, gtf-2E2, Y106G6G.1, C14C10.1, arrd-4, klc-2, unc-108, cit-1.2, srpa-68, aptf-2, ZK637.14, rbm-12, R08D7.5, linc-149, K09E9.3, C37C3.9, T19A6.4, H14E04.2, F16C3.1, ztf-9, F56H6.2, Y56A3A.22, grk-2, C53B4.2,
ncx-4, F29B9.5, E02H9.6, F29D10.1, R07B5.1, snt-2, Y105C5A.28, ZK849.1, ifet-1, coh-1, cpd-2, Y75B8A.19, twk-2, npr-25, R05C11.4, ZK1321.1, ceh-44, sipa-1, F56A11.4, R02E12.5, ZC373.2, aho-3, rege-1, hinf-1, rhgf-3,
ile-1, R12E2.11, H10D18.1, Y37F4.1, F35C8.9, VB0365.1, C27A7.9, maco-1, fbxa-97, npr-10, W01D2.3, D2096.5, pqn-27, fbxb-37, gnrr-1, Y37B11A.3, C41D11.3, K07B1.7, C37C3.1, F09C8.2, nmtn-1, F01D4.5, K07A1.13, gly-20, ddx-15,
dnj-29, arr-1, bet-1, lge-1, dnj-16, ZK673.5, Y105E8A.1, rpn-3, sas-7, sad-1, T24H10.4, fox-1, F39B2.14, stn-1, pan-1, F39E9.6, T07F12.4, M04B2.7, ZK353.4, Y73B6BL.280, snt-5, linc-124, grl-20, F44F1.4, slo-1,
mab-20, F20D6.6, ccb-1, let-711, glb-18, srw-71, rbf-1, F12A10.8, Y17D7C.9, snt-7, R04E5.7, D2005.1, ufl-1, Y87G2A.25, cblc-1, henn-1, Y105C5A.15, F11A10.5, rnf-145, rabi-1, ubq-1, chil-27, dhhc-9, Y73B3A.3, Y44A6D.1,
pmk-3, K11H12.9, K08A8.23, F26F12.2, npr-21, T14E8.6, Y105C5A.1268, R07C3.3, W06H8.5, klu-2, egl-17, sri-61, imph-1, gly-4, avr-14, C29E6.13, col-36, Y47G7B.2, rgs-5, VM106R.1, C47E8.11, T05B11.7, Y6E2A.5, B0336.16, dmsr-6,
rle-1, tba-2, pde-6, gogo-1, F53C3.4, unc-75, C54E10.6, C17H12.2, pmr-1, fbxb-103, Y43F8C.3, grl-25, num-1, W03G1.8, T16H12.3, rsbp-1, Y17G7B.22, sri-60, F32D8.4, F46B6.18, H35B03.1, F07C6.2, taf-5, F07H5.3, gpx-2,
hrpf-1, sec-23, grk-1, tam-1, F19C6.8, F20D12.7, ptb-1, sacm-1L, pxn-1, laat-1, str-12, ttll-12, acs-2, alh-11, B0303.4, C24A3.14, C15C6.3, tig-2, ceh-30, abhd-5.2, F57B7.2, srh-128, jmjd-2, cdkr-3, B0361.4,
mdt-26, C09H10.9, T10B5.4, pct-1, ric-7, scp-1, kvs-4, mrps-14, F22B5.4, adh-1, T14E8.7, mnat-1, F58B4.9, T05A8.7, pygo-1, anr-36, klp-7, plr-1, Y97E10AR.6, msp-113, kup-1, Y105E8B.11, ZK265.7, T28F3.5, yif-1,
F23F1.6, scyl-1, ttx-7, F53A2.3, gpcp-2, T04A8.18, gbf-1, Y73C8B.5, F56E3.9, lin-14, shw-3, C34F6.9, sec-61.A, hrpk-1, acp-4, soap-1, C08B11.13, ZK1251.5, sea-2, ccep-135, pck-1, smap-1, C04D8.4, dnc-6, daf-1,
F54G2.2, sas-1, C52E4.7, mfsd-6, actl-1, crtc-1, F26H11.4, nhr-78, F20G2.7, C37A2.8, pst-1, cul-5, hrpc-1, snx-14, rsp-6, nssp-58, C11H1.7, R05C11.2, gpcp-1, R166.3, H28G03.2, kel-3, try-5, wrm-1, Y24D9B.1,
F52G3.3, R10E4.1, F19B2.12, ctf-4, W04B5.2, efn-4, F54G2.1, rrf-2, VF15C11L.2, spe-9, Y59C2A.2, ddr-1, mog-3, tebp-1, K10C9.1, T02E9.19, tsg-101, ZC581.9, scm-1, klp-17, sft-4, mbk-2, pkc-2, fbxa-145, fld-1,
sra-15, ain-2, unc-58, Y79H2A.3, R09E10.2, cccp-1, F19C6.2, F30F8.10, nucb-1, dcs-1, frpr-19, enu-3.6, aex-3, F47D12.7, toc-1, C05D11.13, cacn-1, F23F1.10, plg-1, clec-126, pdfr-1, him-19, kin-4, rga-9, col-43,
pir-2, irk-2, Y116F11A.3, F47D12.3, R09F10.3, Y37F4.6, Y74C9A.9, M05D6.2, Y41E3.18, Y92H12A.2, slo-2, hrde-4, cec-6, dot-1.1, T05B9.3, DH11.5, jun-1, F32B5.7, snx-6, C03F11.4, algn-11, C23H3.9, C17H12.12, gly-12, pcdr-1,
attf-6, D1069.3, F09B9.6, umps-1, azin-1, F55H2.5, Y73F8A.5, Y5F2A.4, igcm-3, B0350.78, Y37H2A.1, C53D5.1, sdz-26, T11B7.1, H10E21.5, ins-13, trmt-10C.2, F53B1.8, Y97E10C.1, C50F4.6, mnk-1, copa-1, rfl-1, F58E6.8, C31H1.5,
dgk-1, sfxn-1.2, sdz-19, clec-181, F29D10.2, C17H12.3, trxr-2, ZC15.1, col-45, M05D6.3, Y17D7B.4, rab-14, R05G9.1, srpr-3, lgc-31, ben-1, rgs-6, nlp-41, flcn-1, usp-4, bkip-1, acp-3, linc-10, col-158, helq-1,
ubql-1, C24A3.2, Y71G12B.5, apm-3, tbb-2, ceh-48, zag-1, twk-16, ZK484.6, snn-1, Y54E10BL.3, nra-1, C27H6.9, ZK1025.2, zfp-3, skr-1, unc-42, bath-44, aip-1, unc-24, pmk-2, cca-1, F28E10.4, grl-23, T24C4.5,
ykt-6, rgs-1, Y53C12B.7, C45B11.9, F32D8.11, Y49A3A.3, gdi-1, T21B10.4, twf-2, W06H8.13, C08F1.8, mpz-1, col-108, zfr-1, marc-4, F02A9.7, ZC21.10, Y41C4A.17, kal-1, C46C2.2, bli-6, ppfr-1, uggt-1, brc-2, F07F6.2,
str-206, Y17D7C.3, ZC266.1, str-118, rpl-42, ssl-1, K05C4.9, F53C3.3, set-20, glc-3, src-1, C30E1.9, mdf-1, nab-1, srd-20, F40F9.15, snt-3, aptf-3, dyf-11, fut-3, linc-82, cnnm-5, ND2, hpk-1, unc-38,
bag-1, tbc-16, dpf-7, C16H3.3, ksr-1, C33E10.1, ant-1.2, nra-3, srrt-1, sru-34, ZK54.3, epc-1, R10E4.6, M117.1, F45G2.9, srsx-22, bath-39

Genes expressed here: enriched, WBPaper00055565; WBPaper00061651 (43):
- nlp-8 (SFDRMGGTEFGLM)
- gopc-1 (Golgi-associated PDZ and coiled-coil motif-containing protein)
- zig-2 (Zwei Ig domain protein zig-2)
- F53A2.1 (DUF19 domain-containing protein)
- nurf-1 (Bromo domain-containing protein;Bromodomain-containing protein;DDT domain-containing protein;Nucleosome-remodeling factor subunit NURF301;Nucleosome-remodeling factor subunit NURF301-like)
- egl-21 (Carboxypeptidase E)
- egl-3 (Neuroendocrine convertase 2)
- exc-9 (Cysteine-rich protein 1)
- nlp-49 (Neuropeptide-Like Protein)
- Y72A10A.1 (F-box domain-containing protein;F-box/FBD/LRR-repeat protein;FBD domain-containing protein)
- sbt-1 (Neuroendocrine protein 7B2)
- nssp-18 (U-scoloptoxin(04)-)
- rskn-1 (Putative ribosomal protein S6 kinase alpha-1;Ribosomal protein S6 kinase)
- nhr-6 (Nuclear hormone receptor family member nhr-6)
- T02E9.5 (uncharacterized protein)
- K02F2.5 (Conserved secreted protein)
- unc-115 (Actin-binding lim zn-finger protein limatin involved in axon guidance)
- pgal-1 (putative peptidyl-alpha-hydroxyglycine alpha-amidating lyase pgal-1)
- F58H10.1 (Neuropeptide-Like Protein)
- Y43F8B.2 (GSKIP domain-containing protein)
- nlp-59 (Neuropeptide-Like Protein)
- alp-1 (LIM zinc-binding domain-containing protein;PDZ and LIM domain protein Zasp)
- F54F12.2 (DUF1980 domain-containing protein;PGG domain-containing protein)
- scd-1 (Suppressor of Constitutive Dauer formation)
- F28F9.2 (uncharacterized protein)
- ZK131.11 (Neogenin_C domain-containing protein;TORC_N domain-containing protein)
- F10E7.9 (Amino acid permease/ SLC12A domain-containing protein)
- W02C12.2 (CX3C2 protein;Proteolipid protein 2)
- flp-1 (SQPNFLRF-amide)
- tpan-1 (Antitoxin)
- nlp-69 (Neuropeptide-Like Protein)
- spp-24 (Saposin B-type domain-containing protein)
- pdf-1 (Pigment dispersing factor homolog pdf-1)
- nlp-50 (Neuropeptide-Like Protein)
- nssp-3 (Neuropeptide-Like Protein)
- twk-17 (Potassium channel domain-containing protein)
- hlh-15 (Helix-loop-helix protein 15)
- lntl-1 (LIN-24 (Twenty-four) Like)
- nlp-10 (Neuropeptide-Like Protein)
- twk-47 (Potassium channel domain-containing protein)
- sul-2 (Sulfatase N-terminal domain-containing protein)
- ser-3 (G-protein coupled receptors family 1 profile domain-containing protein)
- E02A10.3 (EF-hand domain-containing protein)

Genes expressed here: enriched, WBPaper00061651 (6):
C18B2.3 F23A7.4 nssp-90 rplp-1 unc-23 Y37D8A.16

Structure: AVK
Neuron class of two interneurons with cell bodies situated in the ventral ganglion behind the excretory duct.
Identifier: WBbt:0006823
Parent terms: is a interneuron; is a nerve ring neuron
Child terms with annotated genes: AVKR (339); AVKL (646)
